Organism: Macaca mulatta
Source: Gene Ontology annotations
Aspect: biological process
Evidence codes: IBA biological aspect of ancestor; IEA electronic annotation

Genes annotated directly (3):
- XRCC5 (X-ray repair cross complementing 5): involved in, IEA
- RTEL1 (regulator of telomere elongation helicase 1): involved in, IEA; IBA
- TERF2 (telomeric repeat binding factor 2): involved in, IEA

GO term: negative regulation of t-circle formation
Any process that stops, prevents or reduces the frequency, rate or extent of t-circle formation.
Identifier: GO:1904430
Synonyms: down regulation of t-circle formation; down regulation of telomeric circle formation; down-regulation of t-circle formation; down-regulation of telomeric circle formation; downregulation of t-circle formation; downregulation of telomeric circle formation
Parent terms: is a negative regulation of DNA metabolic process; is a negative regulation of cellular component organization; is a regulation of t-circle formation
Regulates: negatively regulates t-circle formation
